Organism: Mus musculus
Source: miEAA, miRTarBase mature

microRNAs (1):
mmu-miR-297a-5p

microRNA set: Cct2
